Organism: Caenorhabditis elegans
Source: Alliance of Genome Resources disease annotations
Evidence codes: IEA electronic annotation

Associated genes (1):
- apr-1 (Adenomatous polyposis coli protein;Adenomatous polyposis coli protein-related protein 1): implicated via orthology, IEA based on APC2 (Hsa)

Disease: autosomal recessive intellectual developmental disorder 74
An autosomal recessive intellectual developmental disorder that is characterized by intellectual impairment, macrocephaly, and dysmorphic features and that has material basis in homozygous mutation in the APC2 gene on chromosome 19p13.3 Epilepsy with eyelid myoclonus has also been reported.
Identifier: DOID:0081218
Synonyms: MRT74; SOTOS3; Sotos syndrome 3
Parent terms: is a autosomal recessive intellectual developmental disorder
